negative regulation of smooth muscle cell-matrix adhesion
Homo sapiens, Gene Ontology annotations

Any process that stops, prevents, or reduces the frequency, rate or extent of smooth muscle cell-matrix adhesion.

Identifier: GO:2000098
Parent terms: is a negative regulation of cell-matrix adhesion; is a regulation of smooth muscle cell-matrix adhesion
Regulates: negatively regulates smooth muscle cell-matrix adhesion
Aspect: biological process
Evidence codes: IDA direct assay; IMP mutant phenotype

Genes annotated directly (2):
- SERPINE1 (serpin family E member 1): involved in, IDA PMID:8837777
- APOD (apolipoprotein D): involved in, IMP (occurs in aortic smooth muscle cell) PMID:21705670
